Organism: Homo sapiens
Source: ChEA3 tissue library, hematopoietic
Content: genes co-expressed with the factor in samples of this tissue

Co-expressed genes (299):
STRADB, TRIM58, BNIP3L, SNCA, KRT1, BPGM, IFIT1B, DCAF12, CD46P1, JAZF1, TENT5C, SELENBP1, RP11-65B23.5, ALAS2, UBB, TCP11L2, ADIPOR1, MIMS2, HEMGN, TMOD1, TSPAN5, GMPR, FECH, UBE2H, OR6K4P,
RP11-791G16.5, EMC3, FOXO3, OR51AB1P, GYPB, MIX23P3, PLEK2, GYPC, PITHD1, MED15P3, EPB42, SLC14A1, HEPACAM2, GYPA, HBD, LAMTOR3P1, PHOSPHO1, TRIM10, YPEL4, SLC25A37, ATOSB, TNS1, GDE1, BTNL10P, SEC62,
AHSP, TRAK2, VCF1, RIOK3, MKRN1, GARIN1A, RP13-228J13.6, CTD-2335O3.2, RP11-428F18.2, RNF10, FAXDC2, GLRX5, OR5K2, MBNL3, SOX6, ZNF885P, FOXD4L1, PAGE2B, RHCE, OR6K5P, EIF2AK1, C9orf78, FHDC1, ACSL6, TMCC2,
DMTN, OPTN, NEK2P4, SIAH2, NCEH1, KAT2B, SRXN1, EPB41, OR10Z1, RP11-38J22.2, XPO7, SLC4A1, FBXO7, DNM1P17, RNF11, PPM1A, TSPO2, CR1L, ABCC13, RP11-697E2.7, ABCG2, NFIX, GPR146, SLFN14, SLC2A1,
CPEB4, HMBS, LPIN2, OR52A5, FOXO4, RPIA, TERF2IP, ARHGAP42, PAQR9, OR2W3, MARCHF8, BBOF1, USP12, PRDX2, PAGE2, NATD1, ABCB10, RFESD, SLC25A39, ABCB6, ARHGEF37, NUDT4, BCL2L1, TBC1D22B, PINK1,
MOSPD1, GABARAPL2, ATP5F1AP3, MYL4, CPOX, WNK1, ERMAP, RANBP10, FBXO30, CTD-2293H3.3, STOM, XK, UFSP1, RNF182, NF1P8, TLCD4, OSBP2, ARL4A, TBCEL, RP4-635A23.3, HBB, GCLC, SLC48A1, TMEM63B, KLF1,
HBM, CA1, RP1-136J15.1, MICAL2, TOP1, XG, BLVRB, CMAS, KLHDC8A, ARHGEF12, RP4-631H13.4, EDDM3CP, RHAG, FBP2P1, SMIM5, AC064836.3, GSPT1, HBA2, PSMF1, ISCU, RAD23A, FGFR1OP2, STMN1P1, PCGF5, ALG1L5P,
RHD, SPECC1, HBA1, MUPP, CNPPD1, FAM117A, TANGO2, KLF3, SLC6A9, KEL, RAB3IL1, SLC6A8, EIF1AY, NPL, ALAD, SLC22A23, ANK1, MPP1, FZD5, ATP1B2, TRBV20OR9-2, EPOR, UBXN6, RPL22P5, RP11-655B23.1,
MT1L, RP11-468E2.6, DUXB, HECTD4, RAP1GAP, R3HDM4, ZMAT2, TREML3P, TMBIM1, ART4, ACKR1, PDZK1IP1, MAP2K3, UBE2O, MTND5P14, SLC36A1, CA2, CDC27, BAG1, RP11-730A19.9, BSG, PNP, CHPT1, SHISA7, CISD2,
SLC25A38, ARG2, RNF123, UBBP4, UBAP1, MTATP6P15, PIGQ, TAX1BP1, CTC-250P20.2, NF1P10, CIAO2AP2, PPP2R5B, CLK3, GUK1, RFPL2, YBX3, UBBP2, RSAD2, RUNDC3A, CCNF, ACHE, SPTA1, SOFU1, THEM5, RP5-850E9.3,
NUDT4B, NUDT4P2, FITM1, FKBP8, HAGH, ITLN1, ANKRD9, MINPP1, MARK3, KDM7A, TECTA, SLC30A1, DCAF11, ASS1P1, MARCHF2, CDC34, SLC2A4, CLIC2, CPSF1P1, RIPOR3, LGALS3, AQP1, RAB6B, CTD-3193K9.1, CTC-756D1.1,
CTSE, IFI27, GAPDHP76, SELENOK, SERPIND1, KIAA1586, TCEA1, CHST2, SLC6A18, TMEM86B, SPTB, SMCO3, DPM2, RBM38, MFSD2B, SPRR2F, ERFE, PIP4K2A, LRP10, GUCD1, RNF14, DCUN1D1, KMT5A, CLCN3

Transcription factor: MXI1 (MAX interactor 1, dimerization protein)
